Organism: Gallus gallus
Source: Gene Ontology annotations
Aspect: molecular function
Evidence codes: IEA electronic annotation

Genes annotated directly (1):
- AGT (angiotensinogen): enables, IEA

GO term: type 1 angiotensin receptor binding
Binding to a type 1 angiotensin receptor.
Identifier: GO:0031702
Synonyms: AT1 receptor binding
Parent terms: is a angiotensin receptor binding
